# His-Purkinje system cell differentiation

Organism: Mus musculus
Source: Gene Ontology annotations
Aspect: biological process
Evidence codes: IMP mutant phenotype

The process in which a relatively unspecialized cell acquires the specialized structural and/or functional features of a cell of the His-Purkinje system. These cells form the fibers regulate cardiac muscle contraction in the ventricles.

Genes annotated directly (1):
- Irx3 (Iroquois related homeobox 3): involved in, IMP PMID:26786475

Further genes annotated to more specific terms (3):
- Nkx2-5 (NK2 homeobox 5)
- Tbx3 (T-box 3)
- Tbx5 (T-box 5)

Identifier: GO:0060932
Parent terms: is a cardiac muscle cell differentiation; part of His-Purkinje system development
Child terms with annotated genes: atrioventricular bundle cell differentiation (3); Purkinje myocyte differentiation (1)
